lung alveolus development
Macaca mulatta, Gene Ontology annotations

The process whose specific outcome is the progression of the alveolus over time, from its formation to the mature structure. The alveolus is a sac for holding air in the lungs; formed by the terminal dilation of air passageways.

Identifier: GO:0048286
Synonyms: alveolarization; alveologenesis
Parent terms: is a animal gross anatomical part developmental process; part of lung development
Child terms with annotated genes: lung saccule development (2)
Aspect: biological process
Evidence codes: IEA electronic annotation

Genes annotated directly: involved in, IEA (8):
SFTPD, STRA6, ERRFI1, BLOC1S6, FBN1, BMPR2, PKDCC, CLDN18

Further genes annotated to more specific terms (1):
FGF10
